Disease: maturity-onset diabetes of the young type 3
Species: Xenopus laevis
Database: Alliance of Genome Resources disease annotations
Description: A maturity-onset diabetes of the young that has material basis in mutation in the HNF1A gene on chromosome 12q24.31.
Identifier: DOID:0111102
Synonyms: MODY3; MODY, Type 3
Parent terms: is a maturity-onset diabetes of the young
Evidence codes: IEA electronic annotation

Associated genes (2):
- hnf1a.L (HNF1 homeobox A L homeolog): implicated via orthology, IEA based on HNF1A (Hsa)
- hnf1a.S (HNF1 homeobox A S homeolog): implicated via orthology, IEA based on HNF1A (Hsa)
